Organism: Homo sapiens
Source: Harmonizome dataset GO Biological Process Annotations 2023
Set type: biological process
Association: gene-biological process associations from curated gene annotations
Measurement: association by literature curation

Genes (23):
BCS1L COA1 COA3 COA5 COA8 COX14 COX16 COX17 COX18 COX19 COX20 FASTKD3 PET100 PET117 SCO1 SCO2 SMIM20 STMP1 SURF1 TIMM21 TMEM223 UQCC5 UQCC6

Gene set: mitochondrial cytochrome c oxidase assembly
The aggregation, arrangement and bonding together of a set of components to form respiratory chain complex IV (also known as cytochrome c oxidase) in the mitochondrial inner membrane. (Gene Ontology, GO_0033617)
Link: http://amigo.geneontology.org/amigo/term/GO_0033617
